Organism: Xenopus tropicalis
Source: Gene Ontology annotations
Aspect: molecular function
Evidence codes: IBA biological aspect of ancestor; IEA electronic annotation

Genes annotated directly (3):
- cds1 (CDP-diacylglycerol synthase 1): enables, IEA; IBA
- cds2 (CDP-diacylglycerol synthase 2): enables, IEA; IBA
- tamm41 (TAM41 mitochondrial translocator assembly and maintenance homolog): enables, IEA; IBA

GO term: phosphatidate cytidylyltransferase activity
Catalysis of the reaction: CTP + phosphatidate = diphosphate + CDP-diacylglycerol.
Identifier: GO:0004605
Synonyms: CDP-diacylglycerol synthase activity; CDP-diglyceride diphosphorylase activity; CDP-diglyceride pyrophosphorylase activity; CDP-diglyceride synthase activity
Parent terms: is a cytidylyltransferase activity
